# Proteasome core subunits (PSM20S)

Organism: Drosophila melanogaster
Source: FlyBase gene groups

Proteasome alpha subunits (PSM20SA) (12):
Prosalpha1, Prosalpha1R, Prosalpha2, Prosalpha3, Prosalpha3T, Prosalpha4, Prosalpha4T1, Prosalpha4T2, Prosalpha5, Prosalpha6, Prosalpha6T, Prosalpha7

Proteasome beta subunits (PSM20SB) (13):
- Prosbeta5R2 (Proteasome beta5 subunit-related 2)
- Prosbeta3 (Proteasome beta3 subunit)
- Prosbeta2 (Proteasome beta2 subunit)
- Prosbeta5R1 (Proteasome beta5 subunit-related 1)
- Prosbeta2R2 (Proteasome beta2 subunit-related 2)
- Prosbeta2R1 (Proteasome beta2 subunit-related 1)
- Prosbeta5 (Proteasome beta5 subunit)
- Prosbeta7 (Proteasome beta7 subunit)
- Prosbeta6 (Proteasome beta6 subunit)
- Prosbeta4R2 (Proteasome beta4 subunit-related 2)
- Prosbeta4 (Proteasome beta4 subunit)
- Prosbeta4R1 (Proteasome beta4 subunit-related 1)
- Prosbeta1 (Proteasome beta1 subunit)

Identifier: FBgg0001453
Parent terms: subgroup of Proteasome subunits (PSM)
Child terms with annotated genes: Proteasome alpha subunits (PSM20SA) (12); Proteasome beta subunits (PSM20SB) (13)
